Organism: Schizosaccharomyces pombe
Source: PomBase single-locus phenotype annotations

Genes whose perturbation gives this phenotype (2):
- snf22 (SWI/SNF ATP-dependent chromatin remodeler Snf22): snf22delta (deletion, transcript expression level) PMID:18622392
- snf5 (SWI/SNF complex subunit Snf5): snf5delta (deletion, transcript expression level) PMID:18622392

Phenotype: increased level of hexose transport gene mRNA during vegetative growth
A cell phenotype observed in the vegetative growth phase of the life cycle in which the amount of one or more hexose transport RNAs measured in a cell is higher than normal (i.e. higher than observed in wild-type cells). Hexose transport RNAs are transcribed from genes whose products are involved in transport of six-carbon sugars.
Identifier: FYPO:0005005
Synonyms: increased level of hexose transport gene RNA during vegetative growth; increased level of hexose transport gene transcripts during vegetative growth
Parent terms: is a increased level of transport gene mRNA during vegetative growth
